HP_ABNORMAL_NASAL_SEPTUM_MORPHOLOGY
Homo sapiens, MSigDB 2026.2.Hs, Human Phenotype Ontology

Abnormal nasal septum morphology. An abnormality of the nasal septum. [https://orcid.org/0000-0002-0736-9199]

Exact source: HP:0000419

Members (27):
ARSL, ATP6V1B2, CREBBP, EP300, EXOSC5, FGFR2, FLNA, FLNB, GON4L, IRF6, MSX1, MYMX, NECTIN1, NF1, NOG, NONO, PAH, PIK3CA, PTCH1, RPS6KA3, SCARF2, SIX3, STING1, TFAP2A, TGIF1,
TP63, UBA1
